Organism: Gallus gallus
Source: miEAA, miRBase Seed family mature

microRNAs (1):
gga-miR-7475-5p

microRNA set: CGCCGCC
